radial spoke head 3
Rattus norvegicus, Gene Ontology annotations

The portion of the radial spoke 3 that is orthogonal to the elongated stalk and which projects towards the central pair of microtubules within the ciliary axoneme.

Identifier: GO:0120338
Synonyms: radial spokehead 3
Parent terms: is a radial spoke head; part of radial spoke 3
Aspect: cellular component
Evidence codes: IEA electronic annotation; ISO sequence orthology

Genes annotated directly (3):
- Rsph1 (radial spoke head component 1): part of, IEA; ISO
- Rsph4a (radial spoke head component 4A): part of, ISO
- Rsph9 (radial spoke head component 9): part of, IEA; ISO
